cellular response to peptide (GO:1901653)
Mus musculus, miEAA, GO Annotations indirect mature

microRNAs (13):
- mmu-let-7b-5p
- mmu-miR-101a-3p
- mmu-miR-124-3p
- mmu-miR-146b-5p
- mmu-miR-149-5p
- mmu-miR-150-5p
- mmu-miR-155-5p
- mmu-miR-182-5p
- mmu-miR-199a-3p
- mmu-miR-214-3p
- mmu-miR-29b-1-5p
- mmu-miR-342-5p
- mmu-miR-709
